Organism: Homo sapiens
Source: miEAA, miRWalk GO mature

microRNAs (20):
- hsa-let-7b-5p
- hsa-let-7f-5p
- hsa-miR-1-3p
- hsa-miR-124-3p
- hsa-miR-125b-5p
- hsa-miR-1301-3p
- hsa-miR-138-5p
- hsa-miR-16-5p
- hsa-miR-17-3p
- hsa-miR-17-5p
- hsa-miR-185-5p
- hsa-miR-186-5p
- hsa-miR-19b-1-5p
- hsa-miR-26b-5p
- hsa-miR-30a-5p
- hsa-miR-30c-5p
- hsa-miR-335-5p
- hsa-miR-3605-3p
- hsa-miR-615-3p
- hsa-miR-9-5p

microRNA set: GO0070307 lens fiber cell development
